Set: PURA
Species: Homo sapiens
Database: Enrichr library huMAP
Set type: proteins that physically interact with the named protein or belong to its complex
Resource: http://proteincomplexes.org/

Genes (55):
- BMS1 (BMS1 ribosome biogenesis factor)
- BRIX1 (biogenesis of ribosomes BRX1)
- CCDC137 (coiled-coil domain containing 137)
- DDX21 (DExD-box helicase 21)
- DDX24 (DEAD-box helicase 24)
- DDX27 (DEAD-box helicase 27)
- DDX31 (DEAD-box helicase 31)
- DHX30 (DExH-box helicase 30)
- DHX57 (DExH-box helicase 57)
- DKC1 (dyskerin pseudouridine synthase 1)
- EBNA1BP2 (EBNA1 binding protein 2)
- FTSJ3 (FtsJ RNA 2'-O-methyltransferase 3)
- FYTTD1 (forty-two-three domain containing 1)
- GNL3 (G protein nucleolar 3)
- GTPBP4 (GTP binding protein 4)
- GZF1 (GDNF inducible zinc finger protein 1)
- IGF2BP3 (insulin like growth factor 2 mRNA binding protein 3)
- IMP3 (IMP U3 small nucleolar ribonucleoprotein 3)
- LARP1 (La ribonucleoprotein 1, translational regulator)
- LARP7 (La ribonucleoprotein 7, transcriptional regulator)
- LIN28B (lin-28 RNA binding posttranscriptional regulator B)
- LLPH (LLP homolog, long-term synaptic facilitation factor)
- LYAR (Ly1 antibody reactive)
- MOV10 (Mov10 RNA helicase)
- MPHOSPH10 (M-phase phosphoprotein 10)
- MRPS22 (mitochondrial ribosomal protein S22)
- MRPS26 (mitochondrial ribosomal protein S26)
- MYBBP1A (MYB binding protein 1a)
- NIP7 (nucleolar pre-rRNA processing protein NIP7)
- NOP16 (NOP16 nucleolar protein)
- NOP53 (NOP53 ribosome biogenesis factor)
- NSA2 (NSA2 ribosome biogenesis factor)
- NSD2 (nuclear receptor binding SET domain protein 2)
- PABPC4 (poly(A) binding protein cytoplasmic 4)
- RBM28 (RNA binding motif protein 28)
- REXO4 (RNA exonuclease 4)
- RPF2 (ribosome production factor 2 homolog)
- RPL17 (ribosomal protein L17)
- RPL26 (ribosomal protein L26)
- RPL26L1 (ribosomal protein L26 like 1)
- RPS13 (ribosomal protein S13)
- RPS24 (ribosomal protein S24)
- RPS5 (ribosomal protein S5)
- RRP8 (ribosomal RNA processing 8)
- SF3B2 (splicing factor 3b subunit 2)
- STAU2 (staufen double-stranded RNA binding protein 2)
- SURF6 (surfeit 6)
- TENT4B (terminal nucleotidyltransferase 4B)
- UPF1 (UPF1 RNA helicase and ATPase)
- YTHDC2 (YTH N6-methyladenosine RNA binding protein C2)
- ZC3HAV1 (zinc finger CCCH-type containing, antiviral 1)
- ZCCHC3 (zinc finger CCHC-type containing 3)
- ZCCHC9 (zinc finger CCHC-type containing 9)
- ZNF574 (zinc finger protein 574)
- ZNF771 (zinc finger protein 771)
